# pseudopodium

Organism: Homo sapiens
Source: Harmonizome dataset GO Cellular Component Annotations 2015
Set type: cellular component

A temporary cytoplasmic extrusion by means of which an ameba or other ameboid organism or cell moves about or engulfs food. (BRENDA Tissue and Enzyme Source Ontology, BTO_0002610)

Genes (16):
- ACTN1 (actinin alpha 1)
- ACTN2 (actinin alpha 2)
- ACTN3 (actinin alpha 3)
- ACTN4 (actinin alpha 4)
- ARRB1 (arrestin beta 1)
- CAPN2 (calpain 2)
- CNP (2',3'-cyclic nucleotide 3' phosphodiesterase)
- F2RL1 (F2R like trypsin receptor 1)
- KLHL41 (kelch like family member 41)
- LDB3 (LIM domain binding 3)
- MAPK1 (mitogen-activated protein kinase 1)
- MAPK3 (mitogen-activated protein kinase 3)
- MYOZ1 (myozenin 1)
- RAB25 (RAB25, member RAS oncogene family)
- RAF1 (Raf-1 proto-oncogene, serine/threonine kinase)
- VAMP7 (vesicle associated membrane protein 7)

Link: http://amigo.geneontology.org/amigo/term/GO:0031143
